# GW578342X

Organism: Homo sapiens
Source: Probes & Drugs

Targets (9):
- ABL1 (ABL proto-oncogene 1, non-receptor tyrosine kinase): inhibitor; biochemical pActivity 5.81
- SRC (SRC proto-oncogene, non-receptor tyrosine kinase): inhibitor; biochemical pActivity 6.08
- LCK (LCK proto-oncogene, Src family tyrosine kinase): inhibitor; biochemical pActivity 5.93
- MAP2K5 (mitogen-activated protein kinase kinase 5): inhibitor; biochemical pActivity 6.19
- YES1 (YES proto-oncogene 1, Src family tyrosine kinase): inhibitor; biochemical pActivity 7.49
- RIPK2 (receptor interacting serine/threonine kinase 2): inhibitor; biochemical pActivity 6.75
- PTK6 (protein tyrosine kinase 6): inhibitor; biochemical pActivity 5.8
- RIPK3 (receptor interacting serine/threonine kinase 3): inhibitor; biochemical pActivity 6.2
- HCK (HCK proto-oncogene, Src family tyrosine kinase): inhibitor; biochemical pActivity 6.94
